cellular response to ethanol
Danio rerio, Gene Ontology annotations

Any process that results in a change in state or activity of a cell (in terms of movement, secretion, enzyme production, gene expression, etc.) as a result of an ethanol stimulus.

Identifier: GO:0071361
Parent terms: is a response to ethanol; is a cellular response to alcohol
Aspect: biological process
Evidence codes: IMP mutant phenotype; ISS sequence or structural similarity

Genes annotated directly (2):
- glra1 (glycine receptor, alpha 1): involved in, ISS
- psmb1 (proteasome 20S subunit beta 1): acts upstream of or within, IMP PMID:36477359
